Organism: Xenopus laevis
Source: Alliance of Genome Resources disease annotations
Evidence codes: IEA electronic annotation

Associated genes (2):
- gnas.L (GNAS complex locus L homeolog): implicated via orthology, IEA based on GNAS (Hsa)
- gnas.S (GNAS complex locus S homeolog): implicated via orthology, IEA based on GNAS (Hsa)

Disease: McCune Albright syndrome
A syndrome that is characterized by polyostotic fibrous dysplasia, precocious puberty, and café-au-lait spots and has material basis in spontaneous post zygotic missense mutation at ARG201 or Gln227 of the GNAS gene during embryogenesis.
Identifier: DOID:1858
Synonyms: Albright's disease; Albright's disease of bone; Albright's syndrome; Albright's syndrome with precocious puberty; Albright-Mccune-Sternberg syndrome; Albright-Sternberg syndrome
Parent terms: is a autosomal genetic disease; is a syndrome; is a Fibrous Dysplasia of Bone
